Organism: Homo sapiens
Source: miEAA, NPInter mature

microRNAs (28):
- hsa-miR-1224-3p
- hsa-miR-125a-3p
- hsa-miR-125b-1-3p
- hsa-miR-1263
- hsa-miR-140-3p
- hsa-miR-150-3p
- hsa-miR-181b-3p
- hsa-miR-1827
- hsa-miR-184
- hsa-miR-214-3p
- hsa-miR-224-3p
- hsa-miR-298
- hsa-miR-3126-3p
- hsa-miR-3190-5p
- hsa-miR-335-3p
- hsa-miR-4288
- hsa-miR-4319
- hsa-miR-486-3p
- hsa-miR-543
- hsa-miR-548d-3p
- hsa-miR-578
- hsa-miR-593-3p
- hsa-miR-624-3p
- hsa-miR-632
- hsa-miR-668-3p
- hsa-miR-744-3p
- hsa-miR-761
- hsa-miR-96-3p

microRNA set: FGFR1
